Set: Schimke immunoosseous dysplasia
Species: Homo sapiens
Database: Enrichr library Rare Diseases AutoRIF Gene Lists
Set type: genes associated with a disease
Resource: https://amp.pharm.mssm.edu/geneshot/

Genes (28):
- ATR (ATR checkpoint kinase)
- GM2A (ganglioside GM2 activator)
- TGFB1 (transforming growth factor beta 1)
- TIMELESS (timeless circadian regulator)
- ATM (ATM serine/threonine kinase)
- CTNS (cystinosin, lysosomal cystine transporter)
- H2AX (H2A.X variant histone)
- MELK (maternal embryonic leucine zipper kinase)
- ELN (elastin)
- TIPIN (TIMELESS interacting protein)
- SMARCAL1 (SNF2 related chromatin remodeling annealing helicase 1)
- KIT (KIT proto-oncogene, receptor tyrosine kinase)
- IL17C (interleukin 17C)
- PKD2 (polycystin 2, transient receptor potential cation channel)
- UBC (ubiquitin C)
- ASL (argininosuccinate lyase)
- CD4 (CD4 molecule)
- TPO (thyroid peroxidase)
- HELLS (helicase, lymphoid specific)
- CFB (complement factor B)
- NOTCH1 (notch receptor 1)
- MUS81 (MUS81 structure-specific endonuclease subunit)
- HEXB (hexosaminidase subunit beta)
- BMP4 (bone morphogenetic protein 4)
- PKHD1 (PKHD1 ciliary IPT domain containing fibrocystin/polyductin)
- ACE (angiotensin I converting enzyme)
- IL7R (interleukin 7 receptor)
- WNT3A (Wnt family member 3A)
